Organism: Homo sapiens
Source: Enrichr library Reactome 2022
Set type: genes taking part in a curated pathway
Resource: https://reactome.org/download-data

Genes (91):
- ACTG1 (actin gamma 1)
- ACTR2 (actin related protein 2)
- ACTR3 (actin related protein 3)
- ADAM10 (ADAM metallopeptidase domain 10)
- AP2A1 (adaptor related protein complex 2 subunit alpha 1)
- AP2A2 (adaptor related protein complex 2 subunit alpha 2)
- AP2B1 (adaptor related protein complex 2 subunit beta 1)
- AP2M1 (adaptor related protein complex 2 subunit mu 1)
- AP2S1 (adaptor related protein complex 2 subunit sigma 1)
- APH1A (aph-1A gamma-secretase subunit)
- APH1B (aph-1B gamma-secretase subunit)
- ARHGEF28 (Rho guanine nucleotide exchange factor 28)
- ARHGEF7 (Rho guanine nucleotide exchange factor 7)
- ARPC1A (actin related protein 2/3 complex subunit 1A)
- ARPC1B (actin related protein 2/3 complex subunit 1B)
- ARPC2 (actin related protein 2/3 complex subunit 2)
- ARPC3 (actin related protein 2/3 complex subunit 3)
- ARPC4-TTLL3 (ARPC4-TTLL3 readthrough)
- ARPC5 (actin related protein 2/3 complex subunit 5)
- CDC42 (cell division cycle 42)
- CLTA (clathrin light chain A)
- CLTB (clathrin light chain B)
- CLTC (clathrin heavy chain)
- CLTCL1 (clathrin heavy chain like 1)
- DNM1 (dynamin 1)
- EFNA1 (ephrin A1)
- EFNA2 (ephrin A2)
- EFNA3 (ephrin A3)
- EFNA4 (ephrin A4)
- EFNA5 (ephrin A5)
- EFNB1 (ephrin B1)
- EFNB2 (ephrin B2)
- EFNB3 (ephrin B3)
- EPHA1 (EPH receptor A1)
- EPHA10 (EPH receptor A10)
- EPHA2 (EPH receptor A2)
- EPHA3 (EPH receptor A3)
- EPHA4 (EPH receptor A4)
- EPHA5 (EPH receptor A5)
- EPHA6 (EPH receptor A6)
- EPHA7 (EPH receptor A7)
- EPHA8 (EPH receptor A8)
- EPHB1 (EPH receptor B1)
- EPHB2 (EPH receptor B2)
- EPHB3 (EPH receptor B3)
- EPHB4 (EPH receptor B4)
- EPHB6 (EPH receptor B6)
- FYN (FYN proto-oncogene, Src family tyrosine kinase)
- GIT1 (GIT ArfGAP 1)
- GPRIN1 (G protein regulated inducer of neurite outgrowth 1)
- GRIN2B (glutamate ionotropic receptor NMDA type subunit 2B)
- HRAS (HRas proto-oncogene, GTPase)
- ITSN1 (intersectin 1)
- KALRN (kalirin RhoGEF kinase)
- LIMK1 (LIM domain kinase 1)
- LIMK2 (LIM domain kinase 2)
- LYN (LYN proto-oncogene, Src family tyrosine kinase)
- MMP2 (matrix metallopeptidase 2)
- MMP9 (matrix metallopeptidase 9)
- MYH10 (myosin heavy chain 10)
- MYH11 (myosin heavy chain 11)
- MYH14 (myosin heavy chain 14)
- MYH9 (myosin heavy chain 9)
- MYL12A (myosin light chain 12A)
- MYL12B (myosin light chain 12B)
- MYL6 (myosin light chain 6)
- MYL9 (myosin light chain 9)
- NCK2 (NCK adaptor protein 2)
- NCSTN (nicastrin)
- NGEF (neuronal guanine nucleotide exchange factor)
- PKN1 (protein kinase N1)
- PKN2 (protein kinase N2)
- POTEF (POTE ankyrin domain family member F)
- PSEN1 (presenilin 1)
- PSEN2 (presenilin 2)
- PSENEN (presenilin enhancer, gamma-secretase subunit)
- PTK2 (protein tyrosine kinase 2)
- RHOA (ras homolog family member A)
- RNASE1 (ribonuclease A family member 1, pancreatic)
- ROCK1 (Rho associated coiled-coil containing protein kinase 1)
- ROCK2 (Rho associated coiled-coil containing protein kinase 2)
- SDC2 (syndecan 2)
- SDCBP (syndecan binding protein)
- SRC (SRC proto-oncogene, non-receptor tyrosine kinase)
- SYNGAP1 (synaptic Ras GTPase activating protein 1)
- TIAM1 (TIAM Rac1 associated GEF 1)
- VAV2 (vav guanine nucleotide exchange factor 2)
- VAV3 (vav guanine nucleotide exchange factor 3)
- VPS72 (vacuolar protein sorting 72 homolog)
- WASL (WASP like actin nucleation promoting factor)
- YES1 (YES proto-oncogene 1, Src family tyrosine kinase)

Set: EPH-Ephrin Signaling R-HSA-2682334
